Organism: Rattus norvegicus
Source: miEAA, GO Annotations indirect mature

microRNAs (1):
- rno-miR-1-3p

microRNA set: NADP biosynthetic process (GO:0006741)
